Gene list: DNA methylation
Species: Homo sapiens
Database: Harmonizome dataset GO Biological Process Annotations 2023
Description: The covalent transfer of a methyl group to either N-6 of adenine or C-5 or N-4 of cytosine. (Gene Ontology, GO_0006306)
Link: http://amigo.geneontology.org/amigo/term/GO_0006306
Set type: biological process
Association: gene-biological process associations from curated gene annotations
Measurement: association by literature curation

Genes (21):
DNMT3L, ATRX, HELLS, DNMT3A, ZDBF2, EHMT1, FOS, BEND3, HEMK2, PICK1, MTRR, PPM1D, ATF7IP, DNMT3B, METTL4, ZFP57, KMT2E, EHMT2, GATAD2A, BAZ2A, SPOCD1
